# nephronophthisis 3

Organism: Homo sapiens
Source: Alliance of Genome Resources disease annotations
Evidence codes: IAGP association of genotype and phenotype; IEA electronic annotation

A nephronophthisis that has material basis in homozygous or compound heterozygous mutation in the NPHP3 gene on chromosome 3q22.

Associated genes (1):
- NPHP3 (nephrocystin 3): implicated, IAGP PMID:12872122; IAGP | implicated via orthology, IEA based on Nphp3 (Mmu)

Identifier: DOID:0111114
Synonyms: adolescent nephronophthisis; NPH3; NPHP3
Parent terms: is a nephronophthisis
